microRNA set: CCCUGCC
Species: Homo sapiens
Database: miEAA, miRBase Seed family mature

microRNAs (1):
- hsa-miR-6752-3p
